brainexpressed
Homo sapiens, Harmonizome dataset GeneRIF Biological Term Annotations

Set type: biological term
Association: gene-biological term associations from literature-supported statements describing functions of genes
Measurement: association by literature curation

Genes (11):
- CHRNA4 (cholinergic receptor nicotinic alpha 4 subunit)
- CHRNA7 (cholinergic receptor nicotinic alpha 7 subunit)
- DIP2B (DIP2 acetate--CoA ligase B (putative))
- FABP3 (fatty acid binding protein 3)
- FABP5 (fatty acid binding protein 5)
- FABP7 (fatty acid binding protein 7)
- LGALS1 (galectin 1)
- MIR511 (microRNA 511)
- NTNG1 (netrin G1)
- TP53 (tumor protein p53)
- TRIM3 (tripartite motif containing 3)
